GO term: tRNA processing
Species: Candida dubliniensis CD36
Database: Gene Ontology annotations
Description: The process in which a pre-tRNA molecule is converted to a mature tRNA, ready for addition of an aminoacyl group.
Identifier: GO:0008033
Synonyms: tRNA maturation
Parent terms: is a RNA processing; is a tRNA metabolic process
Child terms with annotated genes: tRNA splicing, via endonucleolytic cleavage and ligation (3); tRNA modification (17); tRNA 3'-end processing (2); mitochondrial tRNA processing (1); tRNA 5'-end processing (4)
Aspect: biological process
Evidence codes: IEA electronic annotation

Genes annotated directly: acts upstream of or within, IEA (13):
- CD36_08860 (tRNA dimethylallyltransferase)
- CD36_11670 (uncharacterized protein)
- CD36_13300 (tRNA-5-taurinomethyluridine 2-sulfurtransferase)
- CD36_17170 (tRNA dihydrouridine synthase)
- CD36_23600 (tRNA dihydrouridine synthase)
- CD36_25770 (tRNA:m4X modification enzyme)
- CD36_41500 (uncharacterized protein)
- CD36_62480 (putative tRNA 4-demethylwyosine synthase)
- CD36_65350 (uncharacterized protein)
- CD36_80380 (tRNase Z)
- DUS4 (tRNA dihydrouridine synthase)
- MTO1 (tRNA modification protein)
- TRM1 (tRNA (guanine26-N2)-dimethyltransferase)

Further genes annotated to more specific terms (24):
- ABP140 (Abp140p)
- CD36_07670 (uncharacterized protein)
- CD36_10470 (ubiquitin-related modifier)
- CD36_11750 (Elongator subunit)
- CD36_15760 (uncharacterized protein)
- CD36_20110 (tRNA splicing endonuclease subunit)
- CD36_20840 (tRNA (guanine(9)-N(1))-methyltransferase)
- CD36_28330 (ribonuclease P/MRP protein subunit)
- CD36_40790 (ribonuclease P/MRP protein subunit)
- CD36_40920 (tRNA adenylyltransferase)
- CD36_42990 (Elongator subunit)
- CD36_44450 (tRNA (guanine46-N7)-methyltransferase)
- CD36_44920 (Elongator subunit)
- CD36_65420 (uncharacterized protein)
- CD36_70340 (tRNA-specific adenosine deaminase)
- CD36_82830 (RNA-binding protein)
- CD36_87310 (tRNA methyltransferase)
- ELP3 (Elongator subunit)
- NCS2 (Ncs2p)
- POP4 (RNase P/RNase MRP complex subunit)
- RPC11 (DNA-directed RNA polymerase III core subunit)
- SEN15 (Sen15p)
- SEN2 (tRNA splicing endonuclease subunit)
- SPL1 (Spl1p)
